Organism: Drosophila melanogaster
Source: Alliance of Genome Resources curated wild-type expression

Genes expressed here (1):
- acj6 (abnormal chemosensory jump 6): (adult stage, in situ reporter) PMID:18653555

Further genes annotated to more specific terms (5):
- Chi (Chip)
- Eaat2 (Excitatory amino acid transporter 2)
- Ten-m (Tenascin major)
- tup (tailup)
- zfh2 (Zn finger homeodomain 2)

Structure: adult antennal lobe projection neuron adPN
An adult antennal lobe projection neuron that is derived from neuroblast ALad1 (FBbt:00067346). All of these neurons have axons that fasciculate with the medial antennal lobe tract (mALT) and innervate the lateral horn.
Identifier: FBbt:00007438
Synonyms: adPN; adult adPN; adult projection neuron adPN
Parent terms: is a supraesophageal ganglion neuron; is a adult ALad1 lineage neuron; is a antennal lobe projection neuron adPN; is a medial antennal lobe tract projection neuron
Child terms with annotated genes: adult uniglomerular antennal lobe projection neuron adPN (6); adult multiglomerular antennal lobe projection neuron adPN (1)
